renal tubule development
Homo sapiens, Harmonizome dataset GO Biological Process Annotations

The progression of the renal tubule over time from its formation to the mature form. A renal tubule is a tube that filters, re-absorbs and secretes substances to rid an organism of waste and to play a role in fluid homeostasis. (Gene Ontology, GO_0061326)

Link: http://amigo.geneontology.org/amigo/term/GO:0061326
Set type: biological process
Association: gene-biological process associations from curated gene annotations
Measurement: association by literature curation

Genes (20):
ACAT1, AQP1, AQP11, CALB1, DLL1, HEYL, HNF1B, JAG1, NOTCH1, OSR1, PAX2, PAX8, PKD1, PKD2, POU3F3, STAT1, TFAP2B, TTC8, UMOD, WNT7B
